# pancreatic agenesis 2

Organism: Xenopus tropicalis
Source: Alliance of Genome Resources disease annotations
Evidence codes: IEA electronic annotation

A pancreatic agenesis that has material basis in homozygous or compound heterozygous mutation in a distal enhancer of the PTF1A gene on chromosome 10p12.

Associated genes (1):
- ptf1a (pancreas associated transcription factor 1a): implicated via orthology, IEA based on PTF1A (Hsa)

Identifier: DOID:0060988
Synonyms: PAGEN2; PANCREATIC HYPOPLASIA, CONGENITAL 2
Parent terms: is a autosomal recessive disease; is a pancreatic agenesis
